# VRN1 binding targets

Organism: Arabidopsis thaliana
Source: Plant Cistrome DAP-seq (O'Malley et al. 2016)
Assay: DAP-seq on PCR-amplified, unmethylated leaf genomic DNA
Peaks: 439
Target rule: peak summit from 1,000 bp upstream to 200 bp downstream of the gene start

Genes with a peak near their start (191):
ADK1, AGL46, AMT2, AT1G03560, AT1G03570, AT1G05910, AT1G06020, AT1G06790, AT1G07190, AT1G07480, AT1G10140, AT1G12020, AT1G14010, AT1G14020, AT1G19060, AT1G19070, AT1G22790, AT1G27210, AT1G47900, AT1G54280, AT1G56310, AT1G59690, AT1G59950, AT1G61840, AT1G63820,
AT1G63830, AT1G64470, AT1G68710, AT1G69030, AT1G69630, AT1G69800, AT1G69860, AT1G69990, AT1G70550, AT1G70590, AT1G72141, AT1G73066, AT2G01010, AT2G01020, AT2G01021, AT2G01023, AT2G03810, AT2G05786, AT2G05790, AT2G07180, AT2G08986, AT2G12400, AT2G16660, AT2G20725, AT2G20740,
AT2G24130, AT2G26860, AT2G28725, AT2G30270, AT2G31670, AT2G32295, AT2G35140, AT2G36940, AT2G36970, AT2G40600, AT2G43700, AT3G04540, AT3G09925, AT3G15909, AT3G16970, AT3G18500, AT3G20015, AT3G20365, AT3G20370, AT3G21100, AT3G22540, AT3G23940, AT3G25580, AT3G41979, AT3G43833,
AT3G45190, AT3G45965, AT3G48745, AT3G49645, AT3G49770, AT3G50808, AT3G52105, AT3G53342, AT3G54400, AT3G55350, AT3G55760, AT3G57990, AT3G62630, AT3G62640, AT3G62650, AT4G03590, AT4G08230, AT4G13440, AT4G13800, AT4G25885, AT4G26630, AT4G27510, AT4G31270, AT4G31280, AT4G31290,
AT4G31450, AT4G31980, AT4G32475, AT4G37022, AT5G01170, AT5G02460, AT5G05320, AT5G17590, AT5G23170, AT5G26160, AT5G28237, AT5G37130, AT5G39730, AT5G41550, AT5G42860, AT5G46150, AT5G52800, AT5G52970, AT5G53020, AT5G56890, AT5G63195, AT5G64780, AT5G64790, AT5G66810, ATG18H,
BR6OX2, cdc2cAt, CHX12, COPT3, CPR1, CRLK1, CYCA2;1, CYP86C1, CYP96A4, DES-1-LIKE, DGK1, ERD1, EXPB1, FaTA, FLC, FRS8, G6PD5, GAPCP-1, GAUT11, GCT, GH3.1, GPK1, GPX5, GSTU16, HAM1,
HSFB4, IQD29, JAZ6, KAPP, LCR68, MIPS2, MIR870, MYB118, MYB73, NAC019, NAP1;1, NCED5, NF-YB10, NRPB9A, PAO4, PCFS4, PCME, PERK12, PGAZAT, PLAT1, PLDALPHA1, PRP39-2, RABA4C, ROS4, RR19,
RXF26, SDG14, SERAT2;2, SEU, SEX1, SK16, SQD2, SR45, SRO2, SUR1, TTN10, UBP12, UMAMIT11, WRKY69, ZIM, ZPR4

Family: ABI3VP1
Product: AP2/B3-like transcriptional factor family protein
GEO sample: GSM1925009
